# ZNF354C

Organism: Homo sapiens
Source: Enrichr library BioPlex 2017
Set type: proteins that physically interact with the named protein or belong to its complex
Resource: http://bioplex.hms.harvard.edu/

Genes (16):
TRIM39, CENPB, IGHG1, SIRT1, IGHG2, ZNF888, CALML3, IPO8, USP34, S100A7, CBX5, ASS1, LRP4, SERPINB4, SORL1, TRIM28
